# Bone cancer

Organism: Homo sapiens
Source: Enrichr library Rare Diseases GeneRIF ARCHS4 Predictions
Set type: genes associated with a disease
Resource: https://www.ncbi.nlm.nih.gov/gene/about-generif

Genes (200):
ABCC1, ABCD1, ABL1, ACIN1, ACTN1, ACTN4, ADAM9, AKT1, AKT1S1, ANAPC2, ANKRD52, ANO6, ANXA11, APH1A, APLP2, ARHGAP31, ARHGEF11, ARHGEF2, ATP13A3, ATXN2L, ATXN7L3, B4GALT5, BAG6, BCL3, BCL9L,
BLTP2, CALR, CANT1, CAPN2, CAPNS1, CARM1, CDC42BPB, CEBPB, CENPB, CHMP4B, CHPF2, CIC, CLCN7, CLPTM1, CMTR1, CNOT12, CTNNA1, CTSZ, CYFIP1, DNM2, DOT1L, DVL3, ECE1, EHBP1L1, EHD1,
EIF4G1, ELF4, ERF, ERGIC1, FAM120A, FBRS, FLII, FLNA, FOSL2, FURIN, GAA, GAK, GALNT2, GANAB, GATAD2A, GCN1, GNAI2, GNB2, GNS, GPR107, GRINA, GRN, HDLBP, HMGXB3, HNRNPUL1,
IER3, IGF2R, IL13RA1, INF2, INPPL1, INTS1, ISY1-RAB43, ITGB5, KDM5C, KHNYN, KLF16, LAMC1, LAMP1, LASP1, LMNA, LRP1, LRP10, LRRC59, MAFG, MAN2B1, MAPKAPK2, METRNL, MGAT1, MGAT4B, MINK1,
MMP14, MOGS, MSN, MYH9, MYO1C, MYO9B, MYOF, NACC1, NCOR2, NDST1, NECTIN2, NFE2L1, NFKB2, NIBAN2, NOP9, NOTCH2, NUCB1, OGFR, P4HB, PACSIN2, PCNX3, PFKFB3, PHRF1, PICALM, PIEZO1,
PKM, PLCB3, PLEKHM2, PLXNB2, PLXND1, PNPLA6, POFUT2, PPARD, PPP6R1, PRKCSH, PRRC2A, PTBP1, PTPN1, PXN, RAB35, RAB5C, RAD23B, RAPGEF1, REXO1, RPS6KA4, RRBP1, SBNO2, SCAF1, SDF4, SEC16A,
SEC61A1, SEPTIN9, SH3BP5L, SHC1, SLC12A4, SLC16A3, SLC39A7, SLC4A2, SMG5, SNX33, SNX9, SPHK1, SPSB1, SRC, STRN4, SUPT6H, SURF4, SZRD1, TAOK2, TBC1D2B, TBC1D9B, TFE3, TGOLN2, TICAM1, TIMP2,
TLN1, TMBIM1, TMEM127, TMEM63B, TNIP1, TNS3, TPD52L2, TPM4, TRAPPC10, TRIM25, TRIP10, TRIP12, TSPAN4, TTYH3, U2AF2, UBE2Z, UBR4, UPF1, WDR1, WDR81, YKT6, ZC3H12A, ZC3H7B, ZDHHC5, ZYX
